# bonds

Organism: Homo sapiens
Source: Harmonizome dataset GeneRIF Biological Term Annotations
Set type: biological term
Association: gene-biological term associations from literature-supported statements describing functions of genes
Measurement: association by literature curation

Genes (120):
ABCA1 ACAN ADAMTS13 ADAMTS5 ALOX5 APEX1 APOA1 APOA5 APP AURKA BNIP3 C3 C4BPA C5 CBL CD14 CD22 CDH1 CFL1 CHCHD4 COX17 CXCL12 CXCR4 DEFB103B DNAJC10
DUSP12 EDNRB EGF F2R F3 FERMT3 FGA FN1 GDF5 GFER GLRX GP1BA HAMP HCRT HNRNPK HSF1 ICAM1 IDE INSL3 ISG20 ITGA2B ITGA3 ITGA4 ITGA5 ITGAL
ITGAM ITGAV ITGB1 ITGB2 ITGB3 ITGB7 JUN KCNE1 KCNQ1 KCNQ3 KLK12 LAMA3 LAMB3 LAMC2 LDLR LPAR2 LY96 LYZ MAP2 MAPT MBNL1 MET MMP8 MMP9 MT2A
NHERF2 NME1 NR0B2 NR5A2 OGT PABPC1 PAPPA PDIA3 PECAM1 PIN1 PLG PPIA PRDX4 PRDX5 PRKG1 PRKN PRLR PRNP RARG RTN4 SDC4 SELE SENP1 SETD7 SLC30A3
SLC5A1 SNCA SOD1 SOX17 SPON1 SULT2A1 TCN2 TGM2 TGM3 THBS1 TLN1 TOP2A TP53 TPMT TTR UBE2D3 UBE4B VWF WDR5 ZFP36L2
